Organism: Homo sapiens
Source: MSigDB 2026.2.Hs, GO biological process

Members (27):
CLCN2 CXCR4 DAAM2 DAG1 DRD3 DUSP10 DUSP15 HES1 HES5 IL34 MDK MYRF NF1 NOTCH1 OPALIN PRMT5 PTN PTPRZ1 QKI SLC45A3 SOX1 TENM4 TMEM98 TNFRSF1B TNFRSF21
ZNF365 ZNF488

Gene set: GOBP_REGULATION_OF_OLIGODENDROCYTE_DIFFERENTIATION
regulation of oligodendrocyte differentiation
Exact source: GO:0048713
